Acetic acid
Homo sapiens, Harmonizome dataset MW Enzyme Metabolite Associations

A simple monocarboxylic acid containing two carbons. (Chemical Entities of Biological Interest Ontology, CHEBI_15366)

Link: https://www.kegg.jp/entry/C00033
Set type: metabolite
Association: protein-metabolite associations from low-throughput or high-throughput metabolomics studies
Measurement: association by data aggregation

Genes (19):
ALDH7A1, ALDH1B1, ACOT12, ACYP1, ALDH2, ALDH9A1, PAFAH1B1, ACSS1, ACHE, PIGL, ALDH3A2, ASPA, CYP17A1, PLA2G7, HMGCL, ACY1, ACSS2, ALDH3A1, AMDHD2
